Organism: Danio rerio
Source: Alliance of Genome Resources disease annotations
Evidence codes: IEA electronic annotation

Associated genes (2):
- sycp2 (synaptonemal complex protein 2): implicated via orthology, IEA based on SYCP2 (Hsa)
- sycp2l (synaptonemal complex protein 2-like): implicated via orthology, IEA based on SYCP2 (Hsa)

Disease: spermatogenic failure 1
A spermatogenic failure that is characterized by autosomal recessive inheritance of spermatogenic failure resulting from meiotic defects.
Identifier: DOID:0070188
Synonyms: oligochiasmatic infertility; oligochiasmic infertility; oligosynaptic infertility; SPGF1
Parent terms: is a spermatogenic failure
